Regulation of Release of Sequestered Calcium Ion Into Cytosol (GO:0051279)
Homo sapiens, Enrichr library GO Biological Process 2026

Set type: genes annotated to a Gene Ontology biological process
Resource: http://www.geneontology.org/

Genes (54):
- TMEM38B (transmembrane protein 38B)
- SELENON (selenoprotein N)
- GSTM2 (glutathione S-transferase mu 2)
- HRC (histidine rich calcium binding protein)
- F2 (coagulation factor II, thrombin)
- TRPC1 (transient receptor potential cation channel subfamily C member 1)
- GSTO1 (glutathione S-transferase omega 1)
- CXCR3 (C-X-C motif chemokine receptor 3)
- CXCL9 (C-X-C motif chemokine ligand 9)
- CASQ1 (calsequestrin 1)
- P2RY6 (pyrimidinergic receptor P2Y6)
- JPH1 (junctophilin 1)
- CASQ2 (calsequestrin 2)
- SRI (sorcin)
- JPH4 (junctophilin 4)
- CALM3 (calmodulin 3)
- DMD (dystrophin)
- GPER1 (G protein-coupled estrogen receptor 1)
- CLIC2 (CLIC family member 2)
- PDPK1 (3-phosphoinositide dependent protein kinase 1)
- CXCL11 (C-X-C motif chemokine ligand 11)
- F2RL3 (F2R like thrombin or trypsin receptor 3)
- F2R (coagulation factor II thrombin receptor)
- UBASH3B (ubiquitin associated and SH3 domain containing B)
- FKBP1B (FKBP prolyl isomerase 1B)
- SNCA (synuclein alpha)
- NPSR1 (neuropeptide S receptor 1)
- CXCL10 (C-X-C motif chemokine ligand 10)
- TMEM38A (transmembrane protein 38A)
- ASPH (aspartate beta-hydroxylase)
- XCL1 (X-C motif chemokine ligand 1)
- JPH2 (junctophilin 2)
- CAMK2D (calcium/calmodulin dependent protein kinase II delta)
- JPH3 (junctophilin 3)
- CD19 (CD19 molecule)
- PTK2B (protein tyrosine kinase 2 beta)
- KCNK16 (potassium two pore domain channel subfamily K member 16)
- CX3CL1 (C-X3-C motif chemokine ligand 1)
- CEMIP (cell migration inducing hyaluronidase 1)
- DIAPH1 (diaphanous related formin 1)
- ANK2 (ankyrin 2)
- AKAP6 (A-kinase anchoring protein 6)
- THY1 (Thy-1 cell surface antigen)
- CALM1 (calmodulin 1)
- CALM2 (calmodulin 2)
- PLCG1 (phospholipase C gamma 1)
- TRDN (triadin)
- CAPN3 (calpain 3)
- APLNR (apelin receptor)
- CALML3 (calmodulin like 3)
- DHRS7C (dehydrogenase/reductase 7C)
- LACRT (lacritin)
- DRD1 (dopamine receptor D1)
- PDE4D (phosphodiesterase 4D)
